Compound: SALMETEROL
Species: Homo sapiens
Database: DGIdb

Targets (4):
- ADRB2 (adrenoceptor beta 2): agonist; GuideToPharmacology, TEND, TTD, TdgClinicalTrial
- ADRB1 (adrenoceptor beta 1): DTC
- AR (androgen receptor): DTC
- CYP3A5 (cytochrome P450 family 3 subfamily A member 5): PharmGKB
